# PMC5752532-oncotarget-08-109436-s005.xlsx-Up-Unnamed 115

Organism: Homo sapiens
Source: Enrichr library Rummagene signatures
Set type: gene sets mined from supplementary tables of open-access papers
Resource: https://rummagene.com/

Labelled up (11):
- ATRX (ATRX chromatin remodeler)
- BLM (BLM RecQ like helicase)
- BRCA1 (BRCA1 DNA repair associated)
- BUB3 (BUB3 mitotic checkpoint protein)
- CDC25B (cell division cycle 25B)
- E2F3 (E2F transcription factor 3)
- ERCC4 (ERCC excision repair 4, endonuclease catalytic subunit)
- HSP90AA1 (heat shock protein 90 alpha family class A member 1)
- HSP90AA4P (heat shock protein 90 alpha family class A member 4, pseudogene)
- MAD2L1 (mitotic arrest deficient 2 like 1)
- MSH6 (mutS homolog 6)

Study: PMC5752532
